# Znf DHHC

Organism: Homo sapiens
Source: Enrichr library Pfam InterPro Domains
Set type: genes whose proteins contain a domain or belong to a family
Resource: ftp://ftp.ebi.ac.uk/pub/databases/interpro/

Genes (22):
- IPR001594
- ZDHHC1 (zDHHC palmitoyltransferase 1)
- ZDHHC11 (zDHHC palmitoyltransferase 11)
- ZDHHC12 (zDHHC palmitoyltransferase 12)
- ZDHHC13 (zDHHC palmitoyltransferase 13)
- ZDHHC14 (zDHHC palmitoyltransferase 14)
- ZDHHC15 (zDHHC palmitoyltransferase 15)
- ZDHHC16 (zDHHC palmitoyltransferase 16)
- ZDHHC17 (zDHHC palmitoyltransferase 17)
- ZDHHC18 (zDHHC palmitoyltransferase 18)
- ZDHHC19 (zDHHC palmitoyltransferase 19)
- ZDHHC2 (zDHHC palmitoyltransferase 2)
- ZDHHC21 (zDHHC palmitoyltransferase 21)
- ZDHHC22 (zDHHC palmitoyltransferase 22)
- ZDHHC24 (zDHHC palmitoyltransferase 24)
- ZDHHC3 (zDHHC palmitoyltransferase 3)
- ZDHHC4 (zDHHC palmitoyltransferase 4)
- ZDHHC5 (zDHHC palmitoyltransferase 5)
- ZDHHC6 (zDHHC palmitoyltransferase 6)
- ZDHHC7 (zDHHC palmitoyltransferase 7)
- ZDHHC8 (zDHHC palmitoyltransferase 8)
- ZDHHC9 (zDHHC palmitoyltransferase 9)
